Disease: placental insufficiency
Species: Xenopus tropicalis
Database: Alliance of Genome Resources disease annotations
Description: A placenta disease that is characterized by insufficient blood flow to the placenta during pregnancy.
Identifier: DOID:3891
Synonyms: placental dysfunction; uteroplacental insufficiency; uteroplacental vascular insufficiency
Parent terms: is a placenta disease
Evidence codes: IEA electronic annotation

Associated genes (11):
- emp2 (epithelial membrane protein 2): implicated via orthology, IEA based on Emp2 (Mmu)
- epo (erythropoietin): implicated via orthology, IEA based on EPO (Hsa)
- grin1 (glutamate ionotropic receptor NMDA type subunit 1): marker via orthology, IEA based on Grin1 (Rno)
- grin2b (glutamate receptor, ionotropic, N-methyl D-aspartate 2B): marker via orthology, IEA based on Grin2b (Rno)
- grin2a (glutamate receptor, ionotropic, N-methyl D-aspartate 2A): marker via orthology, IEA based on Grin2a (Rno)
- serpine1 (serpin peptidase inhibitor, clade E (nexin, plasminogen activator inhibitor type 1), member 1): marker via orthology, IEA based on SERPINE1 (Hsa)
- cyp19a1 (cytochrome P450 family 19 subfamily A member 1): marker via orthology, IEA based on Cyp19a1 (Rno)
- agtr1 (angiotensin II receptor type 1): marker via orthology, IEA based on Agtr1a (Rno)
- itga2 (integrin subunit alpha 2): marker via orthology, IEA based on Itga2 (Rno)
- pdx1 (pancreatic and duodenal homeobox 1): marker via orthology, IEA based on Pdx1 (Rno)
- ppargc1a (PPARG coactivator 1 alpha): marker via orthology, IEA based on Ppargc1a (Rno)
